# thyroid-stimulating hormone signaling pathway (GO:0038194)

Organism: Homo sapiens
Source: miEAA, GO Annotations indirect mature

microRNAs (3):
hsa-miR-1-3p, hsa-miR-181a-5p, hsa-miR-335-5p
